Organism: Bos taurus
Source: Gene Ontology annotations
Aspect: cellular component
Evidence codes: IBA biological aspect of ancestor; IEA electronic annotation

Genes annotated directly (6):
- ADAM10 (ADAM metallopeptidase domain 10): located in, IEA
- OSBP (oxysterol binding protein): is active in, IBA
- OSBPL2 (oxysterol binding protein like 2): is active in, IBA
- OSBPL3 (oxysterol binding protein like 3): is active in, IBA | located in, IEA
- OSBPL6 (oxysterol binding protein like 6): located in, IEA
- OSBPL7 (oxysterol binding protein like 7): is active in, IBA | located in, IEA

Further genes annotated to more specific terms (3):
DGAT2 LOC618076 CLU

GO term: perinuclear endoplasmic reticulum
The portion of endoplasmic reticulum, the intracellular network of tubules and cisternae, that occurs near the nucleus. The lumen of the perinuclear endoplasmic reticulum is contiguous with the nuclear envelope lumen (also called perinuclear space), the region between the inner and outer nuclear membranes.
Identifier: GO:0097038
Synonyms: perinuclear ER
Parent terms: is a cellular anatomical structure; part of endoplasmic reticulum; part of perinuclear region of cytoplasm
Child terms with annotated genes: perinuclear endoplasmic reticulum lumen (1); perinuclear endoplasmic reticulum membrane (2)
